Set: TERF2IP
Species: Homo sapiens
Database: Enrichr library Enrichr Submissions TF-Gene Coocurrence
Set type: genes that most often occur with a transcription factor in gene lists submitted by users
Resource: http://amp.pharm.mssm.edu/Enrichr

Genes (299):
AARS1, ACTB, ACTG1, AHNAK, ALDOA, ANXA1, ANXA2, ANXA5, APP, ARF4, ARID5B, ARL6IP1, ARL6IP5, ATF4, ATP1B1, ATP5F1A, ATP5F1B, ATP6V0B, ATP6V1A, ATP6V1B2, ATP6V1D, AURKB, B2M, BAG3, BASP1,
BHLHE40, BNIP3L, BRD2, BTG1, BTG2, CALM1, CCND1, CCNI, CD44, CDKN1A, CDKN1B, CEBPB, CELSR1, CFL1, CIRBP, CLTC, COLEC11, CREG1, CTDSP2, CTSB, CXCR4, DDIT4, DDOST, DDR2, DDX21,
DDX24, DDX5, DEK, DHX15, DNAJA1, DNAJB1, DNAJB6, DPYSL2, DSTN, DUSP1, DUSP6, DYNLL1, EEF1A1, EEF1B2, EEF2, EFNA2, EGR1, EIF1, EIF1B, EIF4A1, EIF4A2, EIF4A3, EIF4G2, EIF5, ENO1,
ENO2, EPRS1, EZR, FDFT1, FOS, FOXO3, FTH1, GABARAPL2, GADD45A, GADD45B, GAPDH, GARS1, GHITM, GLUL, GNAS, GPI, GRN, H1-0, H1-2, H2AZ1, H3-3B, HDAC2, HERPUD1, HIF1A, HMGB1,
HMGB2, HMGCS1, HNRNPA1, HNRNPA2B1, HNRNPC, HNRNPD, HNRNPDL, HNRNPK, HNRNPU, HOOK1, HOOK2, HSP90AA1, HSP90AB1, HSP90B1, HSPA1A, HSPA5, HSPA8, HSPB1, HSPD1, HSPH1, ID2, IER3, INSIG1, IRS2, ISCU,
ITGB1, ITM2B, ITM2C, JUN, JUNB, JUND, KARS1, KIF5B, KLF6, LDHA, LDHB, LGALS1, LMNA, LRIG1, MAP1B, MAP1LC3B, MARCKS, MARCKSL1, MAT2A, MCL1, MCM3, MDH1, MLF2, MLLT11, MRPS12,
MRPS7, MT2A, MTHFD2, MXI1, MYC, MYH9, NACA, NAP1L1, NCOA3, NDRG1, NFKBIA, NPM1, NRIP1, NUCKS1, NUCLEOLIN, ODC1, OPTN, PABPC1, PAFAH1B1, PARP1, PCBP1, PCNA, PDPK1, PEBP1, PFN1,
PFN2, PGAM1, PGRMC1, PIK3R1, PJA2, PKM, PKN1, POLR1B, POLR1G, PPA1, PRDX1, PRKAR1A, PRKCSH, PRNP, PSAP, PSMA7, PSMD7, PTGES3, PTMA, PXDN, RACK1, RAN, REEP5, RGS2, RHOA,
RHOB, RPL11, RPL12, RPL13A, RPL14, RPL15, RPL24, RPL3, RPL30, RPL35, RPL4, RPL5, RPL7A, RPL9, RPLP0, RPLP1, RPS13, RPS2, RPS24, RPS25, RPS3, RPS4X, RPS5, RPS6, RPS9,
RTN3, RTN4, S100A10, SARAF, SARS1, SAT1, SDC4, SDCBP, SERINC1, SERPINB8, SET, SGK1, SH3BGRL3, SKP1, SLC25A3, SLC25A5, SLC2A1, SLC38A2, SLC3A2, SLC7A5, SMIM29, SNCA, SOAT2, SOD1, SQSTM1,
SRCAP, SRP14, SRP9, SRRM2, SRSF2, SRSF5, SRSF7, ST13, STAT1, STAT3, STMN1, TFRC, TIPARP, TMSB10, TOP2A, TPI1, TPM1, TPT1, TRAF3, TSC22D1, TSC22D3, TSPAN3, TTC3, TUBA1A, TUBA1B,
TUBA1C, TUBA4A, TUBB, TUBB2A, TUBB3, TUBB4B, TXNIP, UBB, UBC, UCHL1, USP1, VDAC1, VIM, XRCC6, YBX1, YPEL5, YWHAB, YWHAG, YWHAH, YWHAQ, YWHAZ, ZFP36, ZFP36L1, ZFP36L2
